Gene set: Childhood Hodgkin Lymphoma
Species: Homo sapiens
Database: Harmonizome dataset DisGeNET Gene-Disease Associations
Link: https://www.disgenet.org/browser/0/1/0/C0220644
Set type: disease
Association: gene-disease associations curated from genetic association studies
Measurement: genetic association by data aggregation from genome-wide association and other genetic association studies

Genes (375):
ABCB1, ACE, ACSBG1, ACTB, ADAM10, AGO2, AICDA, AKT1, ALK, ALMS1, ALOX15, ANP32B, ARHGDIB, ARHGEF7, ARR3, ASCC1, ATM, ATN1, ATR, B3GAT1, BATF3, BCL2, BCL2L11, BCL6, BCR,
BIRC3, BIRC5, BLMH, BMI1, BRAF, BRD2, BTK, CADM1, CALCR, CALR, CASR, CBFA2T3, CCL11, CCL17, CCL22, CCL3, CCL4, CCL4L1, CCL4L2, CCL5, CCL8, CCN2, CCR3, CCR4, CCR5,
CCR7, CD163, CD19, CD27, CD274, CD28, CD34, CD38, CD40, CD58, CD63, CD68, CD70, CD79B, CD83, CD99, CDC25C, CDK4, CDKN1A, CDKN2A, CFLAR, CHEK1, CHEK2, CHRDL1, CNR1,
COMMD3-BMI1, CR2, CSF1, CSF3, CTLA4, CTNNB1, CXADR, CXCL10, CXCL12, CXCL16, CXCR3, CXCR4, CYB5B, CYP2C9, CYP4Z1, DAPK2, DCC, DDR1, DECR1, DEDD, DICER1, DLEC1, DPP4, DRAM2, E2F3,
E2F6, EBF1, EGR1, ELF3, EPHA3, ERBB2, ESR2, ETS1, FAS, FCER2, FCGR3A, FCGR3B, FCRL4, FGF2, FGFR2, FHIT, FKBP4, FOXC1, FOXD1, FOXN3, FOXO1, FOXP1, FUT4, GATA3, GEM,
GFER, GH1, GLIS2, GLRX3, GRM1, GRM5, GSTA1, GSTK1, GSTM1, GSTP1, GSTT1, GTF2H4, GYPA, GYPB, GYPE, HABP4, HARS1, HAVCR2, HBB, HDAC1, HDAC10, HDAC11, HDAC6, HDAC9, HERPUD1,
HFE, HGS, HLA-A, HLA-DOA, HLA-DQB1, HLA-DRB1, HLA-G, HLX, HOXB9, HPGDS, ICAM1, IFNG, IGF1, IGH, IGK, IGL, IKBKE, IL10, IL10RA, IL12B, IL13, IL13RA2, IL17A, IL2, IL3,
IL31, IL3RA, IL4, IL4R, IL5, IL6, IL7, IRF4, IRF5, ISL1, ISYNA1, ITGAL, ITK, JAK1, JAK2, KDM4C, KDM6B, KDR, KIR2DS1, KIR3DL1, KIR3DL2, KIR3DS1, KIT, KLHDC8B, KLRC4-KLRK1,
KLRK1, KRT20, LGALS1, LGALS9, MAL, MAP3K7, MAPK3, MAPK7, MARCHF10, MBD2, MBTPS2, MC1R, MCM3AP, MDM2, MEFV, MET, MGMT, MIB1, MICA, MKI67, MLH1, MMP9, MNX1, MORC4, MRC1,
MRTFA, MS4A1, MSC, MSX1, MT-CO2, MTOR, MTX1, MYC, MYD88, NAMPT, NAPRT, NBN, NFKB1, NFKB2, NFKBIA, NFKBIE, NINL, NKX2-2, NLRP2, NME1, NOTCH1, NPAT, NPM1, NR1I3, OPCML,
OTX2, PAX5, PDCD1, PDCD1LG2, PDE5A, PDLIM7, PIK3CA, PIK3CB, PIK3CD, PIK3CG, PIK3R1, PIM1, PML, PMP22, POT1, POU2AF1, POU2F2, PPP1R1A, PPP1R2C, PRAME, PRDM1, PRDX5, PRKAR1A, PROM1, PRSS3,
PSIP1, PSMB9, PTGS2, PTPN1, PTPN11, PTPN2, PTPRC, RABGEF1, RANGAP1, RAP1A, RAPH1, RASGRP1, RASSF1, RBM45, REL, RELB, RGS6, RHOH, RING1, RTEL1, RYBP, SATB1, SCT, SDC1, SELL,
SEPTIN2, SERPINA5, SERPINE1, SERPING1, SH2D1A, SIRT6, SIX1, SLC22A2, SLC27A4, SLC6A8, SLCO6A1, SLN, SMUG1, SNAP25, SOAT1, SOCS1, SOX1, SPG7, SPI1, SPIB, SRSF5, SSX1, SSX2, SSX2B, STAT1,
STAT3, STAT5A, STAT5B, STAT6, STMN1, TARP, TBC1D9, TCF3, TERF2IP, TERT, TGFB1, TGFBR2, TIGIT, TLR4, TLR9, TNF, TNFAIP3, TNFRSF17, TNFRSF1B, TNFRSF4, TNFRSF8, TNFRSF9, TNFSF13, TNFSF13B, TNFSF4,
TNFSF8, TP53, TP73, TRAF1, TRAF3, TRG, TRIM13, TRIM33, TSLP, UBE2C, UCP1, UGT1A1, ULK1, UQCC2, VDR, VEGFC, WNT5A, XBP1, XIAP, XPO1, XPO5, XRCC1, ZAP70, ZHX1, ZHX2
